Organism: Drosophila melanogaster
Source: FlyEnrichr library GO Biological Process 2018
Set type: genes annotated to a Gene Ontology biological process

Genes (12):
Brca2, ct, dsh, fz2, Hrb87F, hyd, inaC, InR, Nup107, tj, tsr, Wnt4

Set: development of primary female sexual characteristics (GO:0046545)
